# RNA polymerase II transcription regulatory region sequence-specific DNA binding

Organism: Bos taurus
Source: Gene Ontology annotations
Aspect: molecular function
Further genes annotated only to more specific terms: 579
Evidence codes: IBA biological aspect of ancestor; IDA direct assay; IEA electronic annotation; ISS sequence or structural similarity

Binding to a specific sequence of DNA that is part of a regulatory region that controls the transcription of a gene or cistron by RNA polymerase II.

Genes annotated directly (10):
- CREB3 (cAMP responsive element binding protein 3): enables, ISS
- CRX (cone-rod homeobox): enables, IDA (occurs in retina) PMID:18854042; IEA
- CUX2 (cut like homeobox 2): enables, ISS (occurs in cortical layer II; occurs in cortical layer III); IBA; IEA
- HIF1A (hypoxia inducible factor 1 subunit alpha): enables, IEA; IBA
- MEF2A (myocyte enhancer factor 2A): enables, IEA; ISS
- MEF2C (myocyte enhancer factor 2C): enables, IEA; ISS
- NFX1 (nuclear transcription factor, X-box binding 1): enables, IEA; IBA
- PBX1 (PBX homeobox 1): contributes to, IEA | enables, IEA
- PURB (purine rich element binding protein B): enables, IEA; IBA
- TFDP1 (transcription factor Dp-1): contributes to, IBA

Genes annotated directly: enables, IEA (117):
ZIC1, IRF8, GLIS1, HES6, NHLH2, NFIL3, KLF3, NR1I2, TBX20, VSX2, DACH1, POU4F2, FOSL2, CEBPB, NHLH1, FOXF2, ZIC4, AR, SUV39H1, NEUROD2, EBF4, IRF1, ZNF175, NR3C1, LEF1,
FOXC2, NKX2-4, SCRT1, ATF2, DLX2, DMRT2, SNAI1, RELA, E4F1, SNAI3, RREB1, GLIS3, MNT, TRPS1, FOXK1, PKNOX2, MYOG, FOXF1, ZIC2, SMAD3, GLI1, HOXD9, RXRB, SREBF1, ZBTB4,
GLI2, HINFP, HOXD10, THAP11, DEAF1, SMARCA4, STAT6, STOX1, TFAP2C, NR1H4, ZBED2, USF3, ASCL5, ALX1, TWIST2, CREBRF, FOXC1, RFX6, MLX, RFX5, PLAGL1, NR1I3, ETV3, GATA4, MACROH2A1,
SNAI2, PURA, CASZ1, ZIC5, ZIC3, GATA1, NKX2-1, VEZF1, DBP, PURG, ATF6, JUNB, RBPJL, BHLHA15, HOXD3, DMRT1, PRDM1, SMAD5, GLIS2, ZBED4, RXRA, PRDM14, FOSL1, PLAG1, MLXIP,
SP5, MEF2D, KAT2B, ZBTB5, ZNF512B, ETV5, PRDM2, ESRRG, ETV6, HOXB1, TFCP2L1, HESX1, GLI3, MEF2B, ONECUT3, TBX22, SP1

Genes annotated directly: enables, IBA (65):
- ALX3 (ALX homeobox 3)
- ARX (aristaless related homeobox)
- ATF4 (activating transcription factor 4)
- BARHL1 (BarH like homeobox 1)
- BARHL2 (BarH like homeobox 2)
- BARX1 (BARX homeobox 1)
- BHLHA9 (basic helix-loop-helix family member a9)
- CDX2 (caudal type homeobox 2)
- CDX4 (caudal type homeobox 4)
- DRGX (dorsal root ganglia homeobox)
- ESX1 (ESX homeobox 1)
- G3N369
- GBX1 (gastrulation brain homeobox 1)
- HAND1 (heart and neural crest derivatives expressed 1)
- HIF3A (hypoxia inducible factor 3 subunit alpha)
- HMX2 (H6 family homeobox 2)
- HOXB8 (homeobox B8)
- HOXC8 (homeobox C8)
- ISX (intestine specific homeobox)
- LHX2 (LIM homeobox 2)
- LHX4 (LIM homeobox 4)
- LHX6 (LIM homeobox 6)
- LHX8 (LIM homeobox 8)
- LHX9 (LIM homeobox 9)
- LMX1A (LIM homeobox transcription factor 1 alpha)
- LMX1B (LIM homeobox transcription factor 1 beta)
- MSC (musculin)
- MSX1 (msh homeobox 1)
- MSX2 (msh homeobox 2)
- NFXL1 (nuclear transcription factor, X-box binding like 1)
- NPAS1 (neuronal PAS domain protein 1)
- OSR1 (odd-skipped related transcription factor 1)
- OSR2 (odd-skipped related transciption factor 2)
- PEG3 (paternally expressed 3)
- PRDM15 (PR/SET domain 15)
- PRDM5 (PR/SET domain 5)
- PRDM9 (PR domain containing 9)
- PTF1A (pancreas associated transcription factor 1a)
- RB1 (RB transcriptional corepressor 1)
- RBAK (RB associated KRAB zinc finger)
- RBL1 (RB transcriptional corepressor like 1)
- SCX (scleraxis bHLH transcription factor)
- SIM1 (SIM bHLH transcription factor 1)
- TCF21 (transcription factor 21)
- TCF23 (transcription factor 23)
- TCF24 (transcription factor 24)
- TFAP2A (transcription factor AP-2 alpha)
- TFAP2E (transcription factor AP-2 epsilon)
- TWIST1 (twist family bHLH transcription factor 1)
- XBP1 (X-box binding protein 1)
- ZBTB10 (zinc finger and BTB domain containing 10)
- ZFP69 (ZFP69 zinc finger protein)
- ZFP90 (ZFP90 zinc finger protein)
- ZNF146 (zinc finger protein 146)
- ZNF177 (zinc finger protein 177)
- ZNF19 (zinc finger protein 19)
- ZNF248 (zinc finger protein 248)
- ZNF404 (zinc finger protein 404)
- ZNF436 (zinc finger protein 436)
- ZNF557 (zinc finger protein 557)
- ZNF567 (zinc finger protein 567)
- ZNF614 (zinc finger protein 614)
- ZNF619 (zinc finger protein 619)
- ZNF660 (zinc finger protein 660)
- ZNF70 (zinc finger protein 70)

Genes annotated directly: contributes to, IEA (5):
E2F2, E2F3, HOXB9, RFXAP, TFDP2

Genes annotated directly: enables, IBA; IEA (19):
- AEBP1 (AE binding protein 1)
- AIRE (autoimmune regulator)
- ALX4 (ALX homeobox 4)
- ASCL2 (achaete-scute family bHLH transcription factor 2)
- ASCL3 (achaete-scute family bHLH transcription factor 3)
- ASCL4 (achaete-scute family bHLH transcription factor 4)
- ATF5 (activating transcription factor 5)
- CDC5L (cell division cycle 5 like)
- DMBX1 (diencephalon/mesencephalon homeobox 1)
- FERD3L (Fer3 like bHLH transcription factor)
- FOXM1 (forkhead box M1)
- GBX2 (gastrulation brain homeobox 2)
- HAND2 (heart and neural crest derivatives expressed 2)
- HMX1 (H6 family homeobox 1)
- HMX3 (H6 family homeobox 3)
- NPAS4 (neuronal PAS domain protein 4)
- PHOX2A (paired like homeobox 2A)
- PHOX2B (paired like homeobox 2B)
- TFAP2D (transcription factor AP-2 delta)

Identifier: GO:0000977
Parent terms: is a transcription cis-regulatory region binding
Child terms with annotated genes: RNA polymerase II cis-regulatory region sequence-specific DNA binding (678); RNA polymerase II core promoter sequence-specific DNA binding (14); RNA polymerase II intronic transcription regulatory region sequence-specific DNA binding (5)
